Organelle biogenesis and maintenance
Homo sapiens, miEAA, miRPathDB Reactome mature

microRNAs (7):
- hsa-miR-22-3p
- hsa-miR-301a-5p
- hsa-miR-433-3p
- hsa-miR-4471
- hsa-miR-653-5p
- hsa-miR-8059
- hsa-miR-92a-3p
